DNA Double Strand Break Response R-HSA-5693606
Homo sapiens, Enrichr library Reactome 2022

Set type: genes taking part in a curated pathway
Resource: https://reactome.org/download-data

Genes (61):
- ARTN (artemin)
- TP53BP1 (tumor protein p53 binding protein 1)
- UBE2N (ubiquitin conjugating enzyme E2 N)
- APBB1 (amyloid beta precursor protein binding family B member 1)
- SUMO1 (small ubiquitin like modifier 1)
- KAT5 (lysine acetyltransferase 5)
- HERC2 (HECT and RLD domain containing E3 ubiquitin protein ligase 2)
- PIAS4 (protein inhibitor of activated STAT 4)
- H2BC1 (H2B clustered histone 1)
- KDM4A (lysine demethylase 4A)
- H2BC11 (H2B clustered histone 11)
- ABRAXAS1 (abraxas 1, BRCA1 A complex subunit)
- H4C15 (H4 clustered histone 15)
- NSD2 (nuclear receptor binding SET domain protein 2)
- UBE2V2 (ubiquitin conjugating enzyme E2 V2)
- BARD1 (BRCA1 associated RING domain 1)
- H3-4 (H3.4 histone, cluster member)
- UBA52 (ubiquitin A-52 residue ribosomal protein fusion product 1)
- EYA2 (EYA transcriptional coactivator and phosphatase 2)
- BABAM1 (BRISC and BRCA1 A complex member 1)
- H2BC12 (H2B clustered histone 12)
- SMARCA5 (SNF2 related chromatin remodeling ATPase 5)
- EYA1 (EYA transcriptional coactivator and phosphatase 1)
- KDM4B (lysine demethylase 4B)
- BRCC3 (BRCA1/BRCA2-containing complex subunit 3)
- H2BC17 (H2B clustered histone 17)
- KPNA2 (karyopherin subunit alpha 2)
- CNKSR3 (CNKSR family member 3)
- UBB (ubiquitin B)
- H2BC5 (H2B clustered histone 5)
- RAD50 (RAD50 double strand break repair protein)
- UBXN1 (UBX domain protein 1)
- H2BC21 (H2B clustered histone 21)
- BABAM2 (BRISC and BRCA1 A complex member 2)
- H2BC9 (H2B clustered histone 9)
- MRE11 (MRE11 double strand break repair nuclease)
- H2BC15 (H2B clustered histone 15)
- TP53 (tumor protein p53)
- H2AX (H2A.X variant histone)
- H2BC3 (H2B clustered histone 3)
- UIMC1 (ubiquitin interaction motif containing 1)
- H2BC13 (H2B clustered histone 13)
- PPP5C (protein phosphatase 5 catalytic subunit)
- RPS27A (ribosomal protein S27a)
- H2BC26 (H2B clustered histone 26)
- EYA3 (EYA transcriptional coactivator and phosphatase 3)
- BRCA1 (BRCA1 DNA repair associated)
- ATM (ATM serine/threonine kinase)
- CHEK2 (checkpoint kinase 2)
- H2BC4 (H2B clustered histone 4)
- RNF8 (ring finger protein 8)
- BAZ1B (bromodomain adjacent to zinc finger domain 1B)
- MAPK8 (mitogen-activated protein kinase 8)
- UBC (ubiquitin C)
- MDC1 (mediator of DNA damage checkpoint 1)
- ABL1 (ABL proto-oncogene 1, non-receptor tyrosine kinase)
- H2BC12L (H2B clustered histone 12 like)
- H2BC14 (H2B clustered histone 14)
- UBE2I (ubiquitin conjugating enzyme E2 I)
- EYA4 (EYA transcriptional coactivator and phosphatase 4)
- RNF168 (ring finger protein 168)
